# bile acid binding

Organism: Gallus gallus
Source: Gene Ontology annotations
Aspect: molecular function
Evidence codes: IEA electronic annotation

Binding to a bile acid, a steroid carboxylic acids occurring in bile.

Genes annotated directly (3):
- NAPEPLD (N-acyl phosphatidylethanolamine phospholipase D): enables, IEA
- PYGL (phosphorylase, glycogen, liver): enables, IEA
- NR1H4 (nuclear receptor subfamily 1 group H member 4): enables, IEA

Further genes annotated to more specific terms (1):
VDR

Identifier: GO:0032052
Parent terms: is a monocarboxylic acid binding
Child terms with annotated genes: lithocholic acid binding (1)
